GO term: peptide cross-linking
Species: Rattus norvegicus
Database: Gene Ontology annotations
Description: The formation of a covalent cross-link between or within protein chains.
Identifier: GO:0018149
Parent terms: is a protein modification process
Aspect: biological process
Evidence codes: ISS sequence or structural similarity

Genes annotated directly (2):
- F13a1 (coagulation factor XIII A1 chain): involved in, ISS
- Tgm3 (transglutaminase 3): involved in, ISS
